GO term: purine nucleobase transmembrane transporter activity
Species: Sus scrofa
Database: Gene Ontology annotations
Description: Enables the transfer of purine nucleobases, one of the two classes of nitrogen-containing ring compounds found in DNA and RNA, from one side of a membrane to the other.
Identifier: GO:0005345
Synonyms: purine base transmembrane transporter activity
Parent terms: is a nucleobase transmembrane transporter activity
Child terms with annotated genes: adenine transmembrane transporter activity (1); guanine transmembrane transporter activity (1); pyrimidine- and adenosine-specific:sodium symporter activity (3)
Aspect: molecular function
Evidence codes: IEA electronic annotation

Genes annotated directly (1):
- SLC28A2 (solute carrier family 28 member 2): enables, IEA

Further genes annotated to more specific terms (3):
SLC28A1, SLC28A3, SLC29A2
